# naloxone

Organism: Homo sapiens
Source: DSigDB
Evidence: approved drug, PubChem bioassay activity

Targets (5):
- ADORA3 (adenosine A3 receptor): IC50 0.0016 uM
- CYP2D6 (cytochrome P450 family 2 subfamily D member 6 (gene/pseudogene)): IC50 2.0 uM
- OPRD1 (opioid receptor delta 1): Ki 0.02138 uM; Ki 0.033 uM; Ki 0.038 uM; Ki 0.041 uM
- OPRK1 (opioid receptor kappa 1): Ki 0.00025 uM; Ki 0.0011 uM; Ki 0.0012 uM; Ki 0.003 uM
- OPRM1 (opioid receptor mu 1): Kd 0.000219 uM; Ki 0.00023 uM; Ki 0.000562 uM; Ki 0.00066 uM
